Compounds and their targets, Probes & Drugs
Organism: Homo sapiens

MPTP: MAOB (biochemical pActivity 4.0); SLC18A2 (biochemical pActivity 4.28)
NSC 191412: MAOB (biochemical pActivity 4.03)
PD182886: MAOB (biochemical pActivity 4.12); MAOA (biochemical pActivity 6.42)
PD186730: MAOB (biochemical pActivity 4.12); MAOA (biochemical pActivity 8.0)
PD138875: MAOB (biochemical pActivity 4.13); MAOA (biochemical pActivity 5.08); KDM1A (covalent)
PD178880: MAOB (biochemical pActivity 4.13); MAOA (biochemical pActivity 8.12)
PD083433: MAOB (biochemical pActivity 4.14); MAOA (biochemical pActivity 8.21)
PD218345: MAOB (biochemical pActivity 4.15)
PD182130: MAOB (biochemical pActivity 4.28); MAOA (biochemical pActivity 5.12)
CHEMBL3134375: MAOB (biochemical pActivity 4.3); KDM1A (biochemical pActivity 7.16; cellular pActivity 7.7)
MELLEIN: MAOB (biochemical pActivity 4.3); MAOA (biochemical pActivity 5.21)
PD187513: MAOB (biochemical pActivity 4.3); MAOA (biochemical pActivity 7.12)
PD242656: MAOB (biochemical pActivity 4.39); MAOA (biochemical pActivity 5.31)
PD230417: MAOB (biochemical pActivity 4.44); CISD1 (biochemical pActivity 5.3)
PD138889: MAOB (biochemical pActivity 4.48); MAOA (biochemical pActivity 5.17); KDM1A (covalent; biochemical pActivity 6.01)
PD246065: MAOB (biochemical pActivity 4.49); MAOA (biochemical pActivity 4.17)
Phthalide: MAOB (biochemical pActivity 4.54); MAOA (biochemical pActivity 4.35)
PD181092: MAOB (biochemical pActivity 4.55); MAOA (biochemical pActivity 5.59)
PD085076: MAOB (biochemical pActivity 4.6); XDH (biochemical pActivity 4.08); MAOA (biochemical pActivity 8.0)
PD182488: MAOB (biochemical pActivity 4.62); MAOA (biochemical pActivity 5.6)
WAY-380369: MAOB (biochemical pActivity 4.66)
PD179858: MAOB (biochemical pActivity 4.71)
Cis-2-fluoro-2-phenylcyclopropanamine: MAOB (biochemical pActivity 4.72); MAOA (biochemical pActivity 4.19)
Cis-2-phenylcyclopropylamine: MAOB (biochemical pActivity 4.72); MAOA (biochemical pActivity 4.96)
CORDOIN: MAOB (biochemical pActivity 4.73)
PD080851: MAOB (biochemical pActivity 4.73); AKT1 (biochemical pActivity 4.06); KDM1A (biochemical pActivity 7.54; cellular pActivity 6.64)
PD184551: MAOB (biochemical pActivity 4.75)
PD183065: MAOB (biochemical pActivity 4.76); MAOA (biochemical pActivity 8.42)
PD177774: MAOB (biochemical pActivity 4.77); MAOA (biochemical pActivity 4.22)
PD182826: MAOB (biochemical pActivity 4.78); MAOA (biochemical pActivity 4.91)
PD177780: MAOB (biochemical pActivity 4.87); MAOA (biochemical pActivity 5.03)
(6-Propoxy-2-naphthyl)-2-aminopropane: MAOB (biochemical pActivity 4.87); MAOA (biochemical pActivity 6.17)
(6-Ethoxy-2-naphthyl)-2-aminopropane: MAOB (biochemical pActivity 4.87); MAOA (biochemical pActivity 6.35)
PD188626: MAOB (biochemical pActivity 4.89); MAOA (biochemical pActivity 4.89)
WAY-321131: MAOB (biochemical pActivity 4.96)
CHEMBL2392121: MAOB (biochemical pActivity 4.96); AOC3 (cellular pActivity 7.72)
PD184427: MAOB (biochemical pActivity 5.0)
CR4056: MAOB (biochemical pActivity 5.0); MAOA (inhibitor; biochemical pActivity 6.69)
PD082909: MAOB (biochemical pActivity 5.01); KDM1A (biochemical pActivity 7.24)
PD181091: MAOB (biochemical pActivity 5.03); MAOA (biochemical pActivity 4.92)
